# positive regulation of T cell activation

Organism: Homo sapiens
Source: Harmonizome dataset GO Biological Process Annotations 2023
Set type: biological process
Association: gene-biological process associations from curated gene annotations
Measurement: association by literature curation

Any process that activates or increases the frequency, rate or extent of T cell activation. (Gene Ontology, GO_0050870)

Genes (108):
ABL1, ABL2, ACTB, ACTL6A, ACTL6B, AIF1, ANXA1, ARID1A, ARID1B, ARID2, B2M, BRD7, CCDC88B, CCL19, CCL2, CCL5, CCR2, CCR7, CD1D, CD209, CD274, CD276, CD28, CD3E, CD40LG,
CD46, CD47, CD6, CD70, CD80, CD81, CD86, CLECL1, CYRIB, DOCK8, FCHO1, FLOT2, GATA3, GNAO1, HLA-A, HLA-DMA, HLA-DMB, HLA-DOA, HLA-DOB, HLA-DPA1, HLA-DQA1, HLA-DQA2, HLA-DQB2, HLA-DRA, HLA-DRB1,
HLA-DRB3, HLA-DRB4, HLA-DRB5, HSPD1, IL12B, IL15, IL1B, IL21, IL23A, IL23R, IL36B, IL4, IL6, IL6ST, IL7, JAK2, LCK, LEP, LGALS9, LILRB2, MDK, NCK1, NCK2, NCKAP1L, NOD2,
PBRM1, PDCD1LG2, PHF10, PNP, PRKCQ, PTPRC, PYCARD, RHOH, SIRPA, SIRPB1, SIRPG, SLC7A1, SMARCA2, SMARCA4, SMARCB1, SMARCC1, SMARCC2, SMARCD1, SMARCD2, SMARCD3, SMARCE1, TFRC, THY1, TNFRSF13C, TNFSF11,
TYK2, VCAM1, XBP1, ZAP70, ZBTB1, ZMIZ1, ZP3, ZP4

Link: http://amigo.geneontology.org/amigo/term/GO_0050870
